Organism: Canis lupus familiaris
Source: Gene Ontology annotations
Aspect: molecular function
Evidence codes: IBA biological aspect of ancestor; IEA electronic annotation

Genes annotated directly (2):
- NOL9 (nucleolar protein 9): enables, IEA; IBA
- CLP1 (cleavage factor polyribonucleotide kinase subunit 1): enables, IEA; IBA

Further genes annotated to more specific terms (1):
PNKP

GO term: polynucleotide 5'-hydroxyl-kinase activity
Catalysis of the reaction: NTP + 5'-dephosphopolynucleotide = NDP + 5'-phosphopolynucleotide. The polynucleotide may be DNA or RNA.
Identifier: GO:0051731
Synonyms: 5'-dephosphopolynucleotide kinase activity; 5'-hydroxyl polynucleotide kinase activity; polynucleotide 5'-hydroxy-kinase activity; polynucleotide 5'-hydroxyl kinase (phosphorylating) activity
Parent terms: is a phosphotransferase activity, alcohol group as acceptor; is a nucleobase-containing compound kinase activity
Child terms with annotated genes: ATP-dependent polynucleotide 5'-hydroxyl-kinase activity (3)
